Compounds and their targets, Probes & Drugs
Organism: Homo sapiens
Each line gives the genes, then the name.

RORC (biochemical pActivity 4.82) -> PD229859
RORC (biochemical pActivity 4.82); ALDH1A1 (biochemical pActivity 5.0) -> PD232914
RORC (biochemical pActivity 4.82); LMNA (biochemical pActivity 4.65); AMPC (biochemical pActivity 5.0) -> WAY-114273
RORC (biochemical pActivity 4.82); MAPT (biochemical pActivity 4.8) -> MB-1
RORC (biochemical pActivity 4.82); RAB9A (biochemical pActivity 5.7); RXFP1 (biochemical pActivity 4.75) -> PD226290
RORC (biochemical pActivity 4.82); RAB9A (biochemical pActivity 7.0); NPC1 (biochemical pActivity 6.5) -> PD226758
RORC (biochemical pActivity 4.82; cellular pActivity 5.08) -> WAY-311015
RORC (biochemical pActivity 4.85) -> KN-93
RORC (biochemical pActivity 4.85) -> BENORILATE
RORC (biochemical pActivity 4.85) -> KRIBB3
RORC (biochemical pActivity 4.85) -> WAY-299658
RORC (biochemical pActivity 4.85) -> WAY-354799
RORC (biochemical pActivity 4.85) -> WAY-389357
RORC (biochemical pActivity 4.85) -> CL-409755
RORC (biochemical pActivity 4.85) -> PD118255
RORC (biochemical pActivity 4.85); AMPC (biochemical pActivity 6.2); NCOA3 (cellular pActivity 5.45) -> PD227758
RORC (biochemical pActivity 4.85); FTL (biochemical pActivity 4.5) -> PD229613
RORC (biochemical pActivity 4.85); LMNA (biochemical pActivity 4.65); MAPT (biochemical pActivity 5.05) -> WAY-347476
RORC (biochemical pActivity 4.85); LMNA (biochemical pActivity 4.8) -> WAY-321882
RORC (biochemical pActivity 4.85); LMNA (biochemical pActivity 4.95); AMPC (biochemical pActivity 6.15) -> PD232332
RORC (biochemical pActivity 4.85); LMNA (biochemical pActivity 5.3); MAPT (biochemical pActivity 4.97) -> WAY-644980
RORC (biochemical pActivity 4.85); MAOB (biochemical pActivity 5.95) -> PD225983
RORC (biochemical pActivity 4.85); MTOR (cellular pActivity 4.65) -> pifithrin-mu
RORC (biochemical pActivity 4.85); NS1 (biochemical pActivity 5.35); AMPC (biochemical pActivity 5.25) -> WAY-300319
RORC (biochemical pActivity 4.85); POLB (biochemical pActivity 6.9) -> PD232281
RORC (biochemical pActivity 4.85); PYK (biochemical pActivity 4.6) -> PD233824
RORC (biochemical pActivity 4.85); TGR (biochemical pActivity 4.4) -> ML087 Analog
RORC (biochemical pActivity 4.85); TGR (biochemical pActivity 6.5) -> PD228995
RORC (biochemical pActivity 4.88); AMPC (biochemical pActivity 4.7) -> PD228335
RORC (biochemical pActivity 4.88); KMT2A (biochemical pActivity 4.4); MEN1 (biochemical pActivity 4.4) -> PD229375
RORC (biochemical pActivity 4.88); MAPT (biochemical pActivity 4.8) -> WAY-300715
RORC (biochemical pActivity 4.88); RAB9A (biochemical pActivity 5.5); NPC1 (biochemical pActivity 5.45) -> WAY-641885
RORC (biochemical pActivity 4.9) -> CAPSANTHIN
RORC (biochemical pActivity 4.9) -> SECALCIFEROL
RORC (biochemical pActivity 4.9) -> ML125 Analog
RORC (biochemical pActivity 4.9) -> DELTA-8-TETRAHYDROCANNABINOL
RORC (biochemical pActivity 4.9) -> WAY-349079
RORC (biochemical pActivity 4.9) -> WAY-300440-A
RORC (biochemical pActivity 4.9) -> WAY-312891
RORC (biochemical pActivity 4.9) -> PD227398
